# U2AF1

Organism: Homo sapiens
Source: miEAA, NPInter precursor

microRNAs (4):
hsa-mir-181d, hsa-mir-206, hsa-mir-216b, hsa-mir-6807
